Factor: ZNF337 (zinc finger protein 337)
Species: Homo sapiens
Database: ChIP-Atlas target genes
Method: ChIP-seq peaks within 1 kb of the transcription start site, averaged over public experiments; at most 1,000 genes are listed

Genes ranked by mean peak score (1000):
NPAS4 XKR7 IQSEC3 MTRNR2L2 MTRNR2L8 FGFBP3 HTR5A RAB37 CELSR3 CPLX2 L1CAM DLK2 GLRA1 CHGB ABCC6 NEURL2 CTSA EPHA10 RANBP3 NTSR2 SNAP25 HES3 KDM3A BARHL1 MAPK8IP2
KATNA1 GDAP1L1 ANKRD36C SLC7A6OS PRMT7 LHFPL5 SCRT1 PTPRS SST MMP24 PLEKHM3 NPPB LEMD3 TINF2 HEMK2 CHRNB2 HPCA SRRM3 TIGD1 RABGGTA EIF4E2 ZSCAN25 TRAPPC3 GCFC2 PMS2
AIMP2 STMN3 HBQ1 OGDHL IKZF3 GRM1 BRMS1L CCDC92B NSUN5 RNF130 DTD2 PCNA MTIF2 STK25 H4C12 CDIP1 FGD4 CHRM4 ABCA3 ODC1 KANSL3 PSMF1 VGF UNC80 PRMT5
FAM227B DTWD1 BCL7B SLC12A5 SNRPB LRRC59 AATF PET117 KAT14 CENPA ZFYVE27 EVI5 KCNK12 CHGA VWC2L CNTRL C5 MED23 STX16 DDX1 NDUFAF5 ESF1 HDAC2 MTF2 CDK5RAP1
NDUFS7 SLC26A4 LAMP1 EEF1AKMT2 H4C15 H4C14 RRP1B HSF2BP SCRT2 CCDC88A PDE4C RBM45 RBM28 HECTD1 CCNL1 SEZ6 HMGA1 SPOP KLF11 NOC3L XYLB ANK1 EIF4A3 GINS1 STX18
SLC39A3 RNASEH1 FAM177A1 TMEM242 PPP1R3C PLD6 RFC1 DIABLO RAD54L2 MRPL39 ANKRD36 POLR2J3 MFSD1 POLR3E PNPT1 PEX3 CPNE4 ADAT2 TMEM181 ESCO1 PTPRN CDC16 EPM2A COX16 WDR74
PHF1 DHRS4 BICDL1 SCGN PIK3R3 CCDC107 TM9SF1 SCNN1G RAD50 TRIM44 RPL31 SLC24A1 INTS14 AARS2 ZC3H6 SVOP PDE1C RANBP2 GNPDA2 CERS6 AURKAIP1 SLC44A1 NDUFA12 H4C3 ABCF1
TMEM106B CEBPZ LDAH HDDC2 INTS12 GSTCD WTAP SOD2 DPY19L4 TBC1D13 C18orf32 BMS1 PUM2 HINT3 ACAD9 TMEM169 TATDN3 PEDS1-UBE2V1 PEDS1 PECR NSL1 MRPL19 COMMD1 SRSF1 SLC35A3
SAYSD1 KRI1 DUS3L CPQ PTP4A2 FAAP20 CRLS1 MFF DNAJC11 BAIAP2 WDR45B SF3A3 MIS18BP1 HES6 FOXJ3 RETSAT UBE2Q1 ATR SLC25A13 NDUFS3 KBTBD4 EAPP WDR35 PLAA IFT74
CCDC83 SCAMP5 HDAC4 RHOT2 RBM18 MRRF H4C11 CMTR2 ZNF862 NAA20 LOC112694756 IRF9 SLBP FANCL PIGF NUP50 CRIPT PHF3 NGEF SMG1 NRSN1 NCOA5 DNAJC6 C4B_2 C4B
LRP2BP IPO4 ANKRD37 RRN3 AAR2 SULT1A1 SLC25A36 NPRL2 CYB561D2 ZNF391 SLC25A21 GTF2H2C GTF2H2 NFE2L2 MIPOL1 DUS1L CKLF-CMTM1 CKLF CEP295 TACO1 SARAF NOL7 EIF3C ACY1 TDRD7
MRPL58 MARCHF7 FRA10AC1 ARFGAP3 ZNF180 STK4 SEC14L1 NDUFAF1 NDUFAB1 CBFB TRIP4 TMA16 PMVK NHLRC1 MRPS2 MRPL44 MC1R PIERCE1 C14orf119 ADPGK ACIN1 WDR36 TMEM14A TCFL5 SF3B6
NFATC3 FAM228B DHRS4L2 IFT38 ZNF337 NUBP1 ZSWIM7 TUBGCP3 TTC19 LUC7L USP4 THOC3 TEX14 SAR1B RAD51C MEIS1 ZNF292 RMND1 LARS2 DHTKD1 DCPH1 ACSL3 STAT3 RSPH3 PPP1CB
NELFA LATS1 CCNC ATP5F1E TEFM G2E3 RPIA LENG8 COMMD9 USP14 LCLAT1 GOT2 FANCD2 DRG2 CDC27 CD320 C7orf25 SCFD1 ORC5 KDM1A GMEB2 FANCA YARS1 SEZ6L2 S100PBP
FMNL3 EIF2D EEF2K CYCS ASPHD1 TRPC4AP RGL2 PNN ATAT1 ANXA4 NCBP3 LZTR1 GTF2H2C_2 TTC4 SNRPC RPL10A PRRT1B NOP16 NAGA NABP1 HIGD2A DCP1A TXNDC9 TIPIN SRP19
PALB2 MRPL21 LDHA IGHMBP2 H3C3 GDI2 EIF5B DCTN5 SELENOT POLE4 VTA1 TOB2 THUMPD1 SNRPG RPS6 REPIN1 NSFL1C NOB1 NMBR NBPF1 LSM5 CBS CBFA2T2 TMEM268 RPS7
PCNX4 NUCLEOLIN GTF3C3 ASNSD1 ASDURF ZFPM1 TBC1D15 SOS1 SOCS7 RUVBL1 RPL27 NAGK KCTD5 HEATR6 HEATR5A HAUS4 EEFSEC COPS7A DYNLT2 SNAP47 RPL23 RIOK2 OPA1 NUF2 JMJD4
GID8 ERMARD DIDO1 C17orf75 ANKAR ABCB6 SUMF2 SOWAHC SEPTIN10 MPHOSPH10 MCEE ITGB1BP1 IDH3B FILIP1L CPSF3 CDC73 APMAP ZNF721 ZFP30 XPO5 TBCB SNRPB2 POLR2I POLH PIGG
DCPS ZNF878 SMARCA4 RPL22L1 NOP9 MRPL4 DHRS1 PEX39 VARS2 UNC50 TOR1AIP1 TOP3B TOMM5 SGF29 SETD6 NRL ENO1 EFCAB13 COA5 CNPY3 C3orf52 BCL7C VDAC3 TMEM41A RPS15A
RPL37A HNRNPD DNER ALG10B AHI1 SRSF6 RBSN MRPL40 LTV1 HIRA HIPK1 ENOSF1 EIF2B3 DCAF11 CCDC43 ZFR RGPD8 RGPD6 RGPD5 RFXANK COX18 BORCS8 NME6 GARS1 FER
UTP11 SH3GL1 NT5DC1 NDUFV2 MOB4 MARCHF4 GPCPD1 CTNNB1 ANAPC11 ALYREF STAU1 SLC25A28 NHEJ1 KIF22 HEXA EIF2S2 DDX27 CSTF1 AURKA ABHD12 TUBA1B RTF2 RRP15 PSMG3 MRPS34
EME2 CDCA7 TMEM70 TMEM230 TIMM44 THTPA SDHAF3 ROMO1 NR1D1 NFS1 MNAT1 DDX19B COPS6 ZSCAN12 TIGD6 SPAG4 SCG3 RBBP9 RBBP6 PGBD5 MITD1 HMGXB3 FLRT3 DDX46 ANKHD1-EIF4EBP3
ANKHD1 USP37 UGGT2 RABL2B HLA-A H4C8 FERMT1 CNOT9 AKR1A1 TTLL4 TMED3 THOC1 SEC23A SDHAF4 PCK2 MYH7B HSPE1-MOB4 HSPE1 HSPD1 GSS FBXO33 AP3S2 ALKBH3 AKAP10 ZNF112
VWA8 TRIM67 MRPL38 METTL5 GZF1 DUS2 DDX28 ATAD2B ZNF84 ZNF23 PSMC1 PKP4 MRPL17 METTL3 DBI CLN5 C2orf76 APPBP2 AP5S1 SLC38A1 SEH1L ID1 ANO10 ANKRD36B ABHD5
ZNF644 ZNF219 TTI1 RPRD1B NPDC1 MRPS5 LMCD1 HM13 DNAH14 DBNL COPS8 ZCCHC7 SRSF2 PGRMC2 MTX2 MSL2 MFSD11 IARS1 H2BC17 H2AC17 GOSR2 ESYT3 DIS3L2 TOMM22 TMEM101
SLC45A4 PDCD2L LONP1 KAT5 G6PC3 EXOSC6 DNPH1 CATSPERD SPMIP6 ADORA2B VRK2 UCHL5 TTPAL RO60 C1orf53 SLC25A10 SEC13 RIOK1 RAP1GAP PIMREG GATAD2A FTCDNL1 DR1 CAGE1 BPTF
ALCAM VPS25 TSSK6 TCAIM PSMD7 NDUFA13 MLXIP H1-4 GLS2 COA3 CNTD1 WDR11 TRMO SLC35F5 PBK OPRM1 NEDD8-MDP1 NEDD8 GMPR2 EGLN2 SUGCT STXBP6 PSMC5 NACA MPLKIP
HLTF FTSJ3 TMED4 RWDD1 RNF166 LAP3 LAMTOR5 IL6R HSD3B7 DYNC2H1 CTU2 AHCY TSEN54 LYSET SPRYD4 SLC16A1 NECAP2 MVD MOAP1 FBXW9 DCAF10 CLK1 CENPW CASKIN2 AGK
ZNF589 ZNF460 PPM1G PCSK9 PCID2 MRPL53 KIZ GEMIN2 CUL4A BNIP3L ATP7B ALG11 VAPB TCIRG1 SUPT3H SNF8 POLR1B TSLIG3A DDRGK1 COX8A CCAR2 ZNF628 ZNF433 ZNF25 ZKSCAN8
VPS16 TSN SUPT7L SLC4A1AP RPS24 RPL37 PCED1A NFU1 MAVS HNRNPH3 FOXRED2 EIF3CL DTX2 DDX19A ZCCHC3 SURF6 SUGP2 RPSA PRPF6 PRKRA PREPL POLR2D POLDIP3 PJVK NID1
NANP MRPS26 H2BC13 H2AC13 GPN1 CCDC121 CAMKMT ATRN ARMC6 XRN2 WASHC2C SYP RNF187 MED31 H1-2 CYP20A1 CRH CLEC16A C6orf136 C17orf100 ABHD4 URI1 TXNDC12 SULT1A4 SULT1A3
SEC24A RNF227 PSMD14 PKLR PCMTD2 NUDC NT5C MRPL33 MOCS3 KRR1 GSTA4 GLG1 DPM1 COPS7B COMMD2 BTF3L4 ATF2 ALKBH2 ZNF343 SLC16A3 RUNDC3A RTN2 PSRC1 POGK PGBD2
NLE1 NDUFA10 LEMD2 HS1BP3 H4C2 FBXL17 EXD2 DNA2 DHRS4L1 COMMD4 CCT4 CCDC50 ANKRD40 USP31 TMEM147 TFCP2 SLC40A1 SH2D4A RPS21 PSME3 JAM3 GPR6 DYNLRB2 DNAJC24 DCDC1
ZNG1A ATP6V1B2 ANAPC15 ACTL6B URGCP UBE2D4 SRSF7 RTL10 RPS2 PHF20 PARP2 NUP54 NOL10 LIG4 HAAO GXYLT1 GNB1L EBAG9 CAMLG ATP6V1C1 ABHD13 TTC28 TRAPPC12 RPL28 PIGH
PACC1 MRTO4 MRPS31 H4C16 GOLGA1 EMC1 DEF6 ZNF783 PYURF PIGY NIP7 MRPS21 HERC3 FIGNL1 FAM24B DHDDS CTNNBL1 COG8 CALCOCO2 ATP5MC3 TMEM186 TBC1D32 SPHK1 SKP1 RTTN
PSMD6 PMS1 PMM2 OSTM1 ORMDL1 NCOA3 MPHOSPH6 GDA DGAT1 CCDC66 AP3B1 ZNF770 VSNL1 UBE2D3 TRMT61B TRMT5 SRFBP1 SPOPL SLC38A6 PTPDC1 PTCD3 PSMB5 PSMA6 POLR1A MIA2
LSM2 HPCAL1 EPB41L4B DDX6 CISD2 CGGBP1 CC2D1A C3orf38 BRME1 AGPS ADGRG3 ZNF26 VPS29 TTLL11 RAD9B POLR2C PIGL OSGEP NAE1 MTMR9 MSH2 H2BC14 H2AC14 GMCL1 EIF3B
EFTUD2 DNAJA2 DDX18 DNAAF19 B4GALNT1 APEX1 TMEM18 TGOLN2 SMIM14 SMARCD2 PERP ISG20 GTF3C4 GPT2 GOSR1 FAM162A FAM120B EXO5 DEPDC1B DDX31 DAB2IP COX7A2 MIX23 TOP6BL BUD13
SRP54 SF3A2 PRXL2A PLEKHJ1 PDRG1 PDCL3 PARK7 NOC4L MRTFB HMGCL FCSK EIF2AK1 DDX51 CYB5R4 CPPED1 BBS5 ARIH1 IFT70A TAP2 RRP9 PPP1R3D PKIG PARP3 MXD1 MEST
LOC110384692 HNRNPA1L2 FAM217B DYRK4 C4A BBS1 ZNF550 WDR12 UBR4 SPTBN1 RAB11FIP1 PPIH PLS1 KIF23 INTS2 HNRNPH1 FLOT1 EZH1 ETFDH ETFA DUSP12 CARF C4orf46 C1QBP ZC3H8
